Organism: Homo sapiens
Source: DisGeNET, all sources
Class: Neoplastic Process

Score below 0.1, mostly text-mined (11):
CD34, ACTB, AKT1, EGF, CD99, NTRK1, ROS1, S100A1, S100B, TPM3, TPR

Disease: Lipofibromatosis
UMLS: C3274592
